Organism: Homo sapiens
Source: Enrichr library Rummagene signatures
Set type: gene sets mined from supplementary tables of open-access papers
Resource: https://rummagene.com/

Labelled up (320):
ACAT2, ACTC1, AK6, ALDH2, ALG5, ANGPT2, ANXA2, ANXA2P2, ANXA6, APOC1, ARHGAP29, ARHGDIA, ARPC2, ASNSD1, ATG101, ATP2B1, ATP5F1C, ATP5MC2, ATP5MJ, ATP5PB, BAALC, BAMBI, BIN1, BMP4, BOP1,
BTF3, C1QBP, CAVIN3, CCDC167, CCDC80, CCT8, CD151, CD24, CD59, CD99, CDH11, CDK4, CDX2, CETN2, CFAP20, CFAP36, CFAP97, CFL1, CGNL1, CHCHD2, CHCHD2P9, CHMP5, CIBAR1, CITED2, CKS1B,
CLIC1, CNBP, CNIH1, COL1A1, COL3A1, COPE, COPS6, COPS8, COX7A2, COX7A2L, COX7A2P2, COXFA4, CRABP2, CRB2, CREG1, CXCR4, CYB5A, CYP27A1, DAB2, DAD1, DAP, DCAF13, DCPH1, DNAJC15, DOK4,
DPM1, DUSP6, EBPL, EIF3E, EIF3I, EIF4A2, EMP3, ERCC1, ERG28, ESD, EXOSC8, FAAP20, FABP5, FABP5P3, FAM89A, FBLN1, FDPS, FGF19, FKBP1A, FKBP1C, FTH1, FXYD6, FXYD6P3, GABARAPL2, GABPB1,
GGH, GLRX, GLRX3, GNG11, GNG5, GNG5B, GPRC5C, GPSM3, GPX4, GRAP2, GTF2A2, GTF3A, GUK1, GYPC, H2AZ1, HACD1, HACD3, HAND1, HAPLN1, HAS2, HDDC2, HEY1, HOPX, HOXB2, HOXB5,
HOXB6, HOXB8, ID2, ID3, IDH2, IER3IP1, IFITM2, IFITM3, IFT22, IGF2, IGFBP4, IGFBP7, ILF2, ILK, ITM2C, KDELR2, KDR, KIFAP3, KRT18, KRT19, KRT8, LDHA, LIX1, LSM8, LUM,
MACROH2A1, MACROH2A2, MAD2L1, MAGED2, MANF, MCRIP1, MCTS1, MDFI, MDK, MED31, MEST, MLLT11, MLLT3, MME, MNDA, MPHOSPH6, MPST, MRPL39, MRPL40, MRPL50, MRPL57, MRPS6, MSX1, MT1X, MT2A,
MYDGF, MYL12A, MYL12B, MYL4, MYL6, MYL7, MYL9, MZT1, NBDY, NCK1, NDUFA7, NDUFB3, NDUFB8, NECTIN2, NHERF1, NKX2-5, NNAT, NPY, NT5C3B, OST4, OSTC, P3H2, PAPSS1, PARK7, PCYT2,
PDCD5, PDLIM7, PFN2, PGAM1, PGAM4, PGF, PHLDA1, PKIB, PKIG, PKM, PLPP5, PLPPR5, PMP22, POLR2C, PPA2, PRMT1, PRRX1, PRXL2A, PSMA1, PSMA2, PSMB5, PSMB7, PSMG1, PYHIN1, PYURF,
RAB34, RALY, RAN, RANBP1, RBFA, RBM3, RBP1, RCN2, RCSD1, REXO2, RGS2, RGS4, RGS5, RHOBTB3, RHOC, RPL15, RPL22L1, RPL29, RPL3, RPL7, RPS17, RPS2, RPS3A, RPS4X, RPSA,
RPSA2, S100A10, S100A11, S100A13, S100A4, SARAF, SBDS, SDCBP, SDHAF3, SEC61G, SF3B6, SH3BGRL3, SKP1, SLBP, SLC25A3, SMIM10L1, SNAI2, SNRNP40, SNRPN, SNU13, SNURF, SNX3, SPARC, SPRY1, SRP9,
SRSF10, SRSF8, SSR2, SSR3, STMN1, STOML2, STRAP, SUB1, SUMO2, SVBP, TAGLN, TAX1BP3, TCEAL8, TFPI, TGFBI, THOC7, THY1, TIMP1, TMBIM4, TMEM141, TMEM14B, TMEM14C, TMEM14DP, TMEM14EP, TMEM88,
TMEM98, TMSB10, TPM1, TPM2, TPRKB, TUBA1A, TUBB6, TXNDC9, UBE2E3, UBE2T, UQCC3, UQCR11, URAD, VAMP5, VBP1, VIM, VPS28, WIPI1, ZAP70, ZPR1

Gene set: PMC7728446-elife-59445-data6.xlsx-Reseed Up Down genes-Unnamed 7
Study: PMC7728446
